# ZNF174 (zinc finger protein 174)

Organism: Homo sapiens
Source: ChEA3 tissue library, adipose
Content: genes co-expressed with the factor in samples of this tissue

Co-expressed genes (300):
POLDIP2, OVCA2, C6orf47, TSTD3P, ZNF57, UCHL3, KDM8, MDP1, SERGEF, MRPL36, RP11-27I1.4, RIOX1, POLR1H, RP11-453E17.3, SMIM10L2B, FTCDNL1, NOL12, MISFA, VMA12, NUPR2, ALX3, MED27, UBXN8, ABHD16A, RP11-81A22.5,
RP11-111F5.5, RP11-1221G12.2, SMIM26, RP11-15H20.8, NDUFV2P1, SYNJ2BP-COX16, EXO5, EMG1, NBDY, WASHC2FP, TEN1, RP13-512J5.1, RP11-505K9.4, RAB3A, RAET1G, FAM187A, HSPA14, RP11-104G3.2, MBLAC1, ACOT6, CH17-270A2.2, SRP54-AS1, MIPEPP3, ATE1OSP, E2F4,
WASHC2EP, RP3-461F17.3, MRPS31P4, PTCHD3P1, SMIM2, CENPBD1P, RPL23AP53, OR7E14P, TCP10L, SVIL2P, TDH, SORD2P, RP11-834C11.7, TPTE2P5, CCDC192, RPSAP41, RP11-407P15.1, RNF185, LINC03124, CIMIP6, VPS11, GPR61, ZDHHC4, RP11-763B22.3, ZNF550,
SMIM10L2A, AC005779.2, RBFA, SMURF2P1, ST3GAL1P1, RP4-614O4.11, CH17-478G19.2, RP11-50E11.2, RPL23AP1, CATSPERZ, CCL27, RPL23AP74, RP11-343C2.9, RP11-345F18.1, RP11-74C1.2, FAM86FP, SUV39H1, RP11-322E11.6, CTD-2547E10.6, CSPG4P5, FAM86HP, RP11-425L10.1, RP11-96L14.7, TMEM191B, GPN1,
STRIP1, H3P4, OR7E38P, PGBD4P3, TMEM238L, PPP1R2, ACMSD, CCDC183, ANG, RP11-65B7.2, SNX18P26, RP11-43F13.1, RP11-795F19.5, CDX1, RPL23AP2, IFITM4P, RP11-123K3.4, KCNK4, ERLEC1P1, UPK1A, INHCAP, ERICH6, KCNC2, LY6D, DDN,
ZNRF2P2, GPR162, HSFY2, PRIM2, RP11-369J21.13, ZNF705A, AC144568.4, LRRC37A6P, RPS21P4, RP11-204M4.2, MS4A15, C16orf46, FAM238A, RP11-848P1.9, RAB40B, GJA9, TMEM265, RPL7P42, GLUD1P2, RFPL1, RP11-727A23.1, MT1DP, GCSHP3, DASS-23B5.1, DUXAP8,
RP11-145E5.5, LRRC7, CTXN2, HCG22, RP11-1223D19.1, OS9, RP11-382B18.5, RP11-23J9.6, H2BP2, SLC30A5, ORAI3, GLUD1P6, AC004381.8, RP11-392E22.5, RP11-303G3.6, NUP210P3, DEFB109D, FAM25A, PFN1P3, GAPDHS, RP11-343C2.7, CPLX3, PDE4DIPP4, RP11-119J18.1, GLUD1P3,
RP11-55J15.2, RP1-37E16.12, CTD-2313N18.7, PPP1R2P1, ANKRD18CP, UGT2B17, SCAMP1, RP11-77K12.5, ENPP7P4, PPIEL, ALPI, RP11-213G2.1, OR8T1P, RP3-465N24.5, CTD-2285G11.1, RBM4B, RP11-404P21.9, RP11-84A14.6, RP11-108M9.5, ZCCHC12, AC016582.2, C3orf85, CEACAM20, MANEAL, GRM5,
RP11-193F5.4, ATG101, CA7, XX-FW81066F1.2, DEFB109B, RP11-403P17.5, RP11-402G3.5, PFN1P4, PFN1P6, KRTAP5-2, CALHM6, LGALS9DP, RP11-815J4.6, RP11-15B24.3, PARP4P3, CALML3, SPTLC1P1, AP002884.2, SPINK7, RP11-262H14.11, CYP4A26P, FAM187B2P, RP11-586K12.13, SLC39A12, LINC00674,
PYY2, BMS1P7, CHRM1, SIGLEC22P, RP11-613H2.1, HNRNPA1P7, FKBP4, CEP164P1, RP11-403I13.9, MRPL35P3, AKR1C8, CLVS2, DPPA2P4, AF001550.9, CTC-295J13.3, SI, AC007389.1, FAM3D, RP11-756A22.7, BRINP3, ALPP, ACSM4, ZNF705EP, EEF1DP2, ARSLP1,
MRPL42P4, RNASE7, RP3-391O22.3, RP11-672F9.1, NBPF5P, LA16C-60H5.7, OR2A4, RP11-346J10.2, AC073464.7, AC092835.2, RP5-937E21.8, RP11-403I13.4, HMGB1P35, RNY4P13, AGAP13P, APOA4, AC000095.12, RP11-1223D19.2, CTD-2207L17.1, ANTXRLP1, RP11-157L3.6, RP11-248C1.3, NUS1P2, RP11-553K23.2, GPR79P,
CTD-2666L21.1, KCNJ4, RP11-508N22.9, DEFB109A, CDIPTOSP, RPS9P1, RP11-403F21.4, AP005242.1, SERTM2, FAM25BP, PTMAP4, YTHDF3, FSTL5, CHMP4A, ZFP90, UBE2L2, CYP4A27P, RP11-392E22.9, RP11-433C9.3, ACSM5P1, LCT, C1QTNF9B, AC009120.3, ALKBH6, MYG1
